Organism: Homo sapiens
Source: Gene Ontology annotations
Aspect: cellular component
Evidence codes: EXP inferred from experiment; IBA biological aspect of ancestor; IDA direct assay; IEA electronic annotation; IPI physical interaction; ISS sequence or structural similarity; NAS non-traceable author statement

Genes annotated directly (9):
- PIK3CD (phosphatidylinositol-4,5-bisphosphate 3-kinase catalytic subunit delta): part of, NAS PMID:20379207; IPI PMID:28108251; IEA
- PIK3CG (phosphatidylinositol-4,5-bisphosphate 3-kinase catalytic subunit gamma): part of, EXP PMID:10358071; IBA
- PIK3R3 (phosphoinositide-3-kinase regulatory subunit 3): part of, NAS PMID:20379207; NAS PMID:22402981; IBA
- PIK3CB (phosphatidylinositol-4,5-bisphosphate 3-kinase catalytic subunit beta): part of, NAS PMID:20379207; IPI PMID:20713702; IPI PMID:22402981; IEA
- PIK3R6 (phosphoinositide-3-kinase regulatory subunit 6): part of, EXP PMID:10358071
- PIK3CA (phosphatidylinositol-4,5-bisphosphate 3-kinase catalytic subunit alpha): part of, IPI PMID:19805105; NAS PMID:20379207; IDA PMID:22402981; NAS PMID:22402981; 1 more
- PIK3R5 (phosphoinositide-3-kinase regulatory subunit 5): part of, EXP PMID:10358071
- PIK3R1 (phosphoinositide-3-kinase regulatory subunit 1): part of, IPI PMID:19805105; NAS PMID:20379207; IPI PMID:20713702; IPI PMID:28108251; 3 more
- PIK3R2 (phosphoinositide-3-kinase regulatory subunit 2): part of, NAS PMID:20379207; IPI PMID:22402981; IBA; IEA

GO term: phosphatidylinositol 3-kinase complex, class IA
A class I phosphatidylinositol 3-kinase complex that possesses 1-phosphatidylinositol-4-phosphate 3-kinase activity; comprises a catalytic class IA phosphoinositide 3-kinase (PI3K) subunit and an associated SH2 domain-containing regulatory subunit that is a member of a family of related proteins often called p85 proteins. Through the interaction with the SH2-containing adaptor subunits, Class IA PI3K catalytic subunits are linked to tyrosine kinase signaling pathways.
Identifier: GO:0005943
Synonyms: 1-phosphatidylinositol-4-phosphate 3-kinase, class IA complex; 1-phosphatidylinositol-4-phosphate kinase, class IA complex; class IA PI3K complex; phosphoinositide 3-kinase complex, class IA
Parent terms: is a phosphatidylinositol 3-kinase complex, class I
